# ZNF181 (zinc finger protein 181)

Organism: Homo sapiens
Source: ChEA3 tissue library, all tissues
Content: genes co-expressed with the factor in samples of this tissue

Co-expressed genes (300):
HNRNPA3P13, OR8B7P, EEF1B2P8, GBA1LP, RPL7P35, AQP11, NXPH1, RP11-98D18.7, RP11-419N10.5, GOLGA6L9, TAF7, CREBZF, CTC-498M16.3, AC019070.1, FAIM, DENND6A, CIAO2AP2, CYP4F35P, TRIT1, KICS2, ACTN4P1, CBR3, HNRNPH2, KCNG2, RP11-512F24.1,
CTA-253N17.1, CCT4P2, NACAP7, ZNF586, TTC14, RPL11P5, CERKL, RPL12P41, RP11-79D8.2, PWWP2A, CLRN1, SRP9, AC004980.9, FUNDC1, ZKSCAN8, SAMD13, FAM171B, APC, RP11-262D11.2, SCMH1, GPBP1, GOPC, TMPRSS11GP, ACADM, THAP9,
RP11-462B18.1, RP11-7G12.1, SLC35F1, CCDC82, GPR180, GTF2H2, ZNF391, TPI1P2, ZRANB2, ST6GAL2, NAE1, SUGT1, RAB18, SNX5, VSTM2A, RNF138, RAB40C, PTPN2, ZNF184, RO60, ZNF876P, ATP5PDP2, REEP1, AFF3, LRIG2,
CNR1, SMARCE1, TP53RK, GSTA4, RPSAP5, RPSAP9, RP11-453N18.1, LUZP2, CCDC121, HCN1, RP11-43D4.2, SLAIN1, PNMA1, SETMAR, PTBP2, FASTKD1, MLLT11, PRKG2, RP11-798K23.5, RP11-359M6.2, AKAP7, PFN2, DPY19L3, MYNN, FNBP1L,
ITFG1, GCSAML, CCDC90B, DEPDC4, ZNF112, NOC4L, SSBP2, SPATA31G1, ZFP1, CXADR, NT5C3AP1, GPM6B, MMUT, KB-1683C8.1, FAM86EP, IPO11, AC008072.1, BSCL2, EXOC3L2, FIZ1, ZSCAN26, ZNF549, LINC00680, GNG2, UBE2Q2P6,
RNF31, ZNF714, NPAP1, RNF180, VMA21, PCDH9, WDR45BP1, ANKRD46, LYPLA1, ATF2, SARAF, LNPK, LYRM7, ZNF627, PSPHP1, JAKMIP2, N4BP2L2, VRK3, MYB, COPS8, RPS3A, TCEANC, ZNF611, PON2, RP11-801G16.2,
CALM2, ZNF644, OCIAD1, ZNF770, NAP1L3, RP11-321N4.5, SESN3, NME8, CDIN1, FPGT, GSPT2, C3orf70, AC011155.1, PPP2CA, RPS24P7, RPS6KC1, PPIP5K2, MCMDC2, DDX50, STXBP5L, RP11-475I24.1, KIAA0586, SEPTIN7, SPAG16, DENND1A,
C1orf21, BRWD1, RP11-39E3.5, GRIA1, NREP, AC010733.5, MAP3K15, AP3S1, VTA1, PDCL, CCP110, ZNF839P1, HOXB2, AGO3, RGR, NUDCD1, SIRT5, GDAP1, GTF2IP14, IGFL4, TRMT13, SPAG9, MRPS31P5, EID1, ZNF585A,
PRTFDC1, ZNF334, CDH8, DIPK1B, SLC44A5, CTD-2270N23.1, MARCHF7, CACYBPP1, NAP1L1, RAB2A, RSBN1, PROM1, TMEM184C, ADAMTS16, OR11A1, LIN7C, PHF10, TADA1, COMMD10, SCOC, BMP3, PHF6, IGDCC4, RPS2P48, MAGED2,
ZNF138, SAMTOR, TSC22D1, ORMDL1, RPSAP49, XPO5, RP4-800M22.4, PAIP2, B3GALNT2, GAN, WDR41, RIMKLB, MRPS31P4, RPS2P28, EIF3L, RP11-266K4.1, SC5D, PKIA, RP11-443F16.1, TEFM, KRABD4, BRMS1L, FBXL2, RP11-403B2.10, ZNF529,
RUFY2, ATXN10, RPS4X, ZNF790, FAM153CP, PHYHIPL, WSB1, TMEM106B, RP11-435I10.3, HMGB1P20, RPS4XP19, ATXN7L3B, THUMPD1, GET1, NDC1, FUT2BP, ANKDD1A, FEZ1, RFTN2, TSPAN3, CCDC39, SLITRK2, STARD3NL, WDR47, RCOR3,
BEX4, SLC39A10, IFT74, AMN1, RTN1, TUBB2BP1, RPL7AP30, SRR, ING3, MORF4L1, AC024560.3, YWHAQ, NPAP1P3, FARSB, FBXO11, AP002381.2, EPHA5, TMEM216, HNRNPDL, RP1-89D4.1, ACTR3B, ZNF418, PMS2P3, MRFAP1L1, CBX3P3
